Organism: Homo sapiens
Source: ENCODE eCLIP, as collected in the RBP Gene Set Collection v1.0
Content: genes whose RNA carries reproducible eCLIP peaks of the protein in the named cell line

Bound RNAs (542):
ABHD17A, ABO, ACAP3, ACTB, ACTR5, AFDN, AGPAT3, AKAP10, AKT2, AMFR, ANK1, ANKRD23, ANKRD39, ANKS6, AOPEP, AP2B1, APBA2, ARHGEF18, ARID1A, ARID4B, ARRB1, ARRDC2, ATF2, ATG4B, ATP11C,
ATP5MK, AURKB, B9D1, BAHCC1, BLACAT1, BMP2K, BRD2, C10orf95-AS1, CABIN1, CAPN15, CARMN, CBFA2T3, CBX7, CCAR1, CCDC186, CCDC61, CCPG1, CD55, CDC25A, CEP72, CEP78, CEP89, CHKA, CHLSN, CHM,
CHPF2, CLCN5, COMT, COPZ1, CPED1, CSNK1D, CTBP2, CTC1, CTDSP1, CTDSP2, CTDSPL, CUL4A, CUX1, D2HGDH, DALRD3, DAZAP1, DCAF6, DGCR8, DLEU2, DNAAF4-CCPG1, DNAJC5, DPP7, DROSHA, DSCR4, EGFL7,
EIF3B, EIF4G3, EIF4H, EML2, ENTPD1-AS1, ENTPD6, EP400, EPIC1, ERCC1, ERI1, ESRRA, EVL, FAAP20, FADS1, FADS3, FAF1, FAM114A1, FAM178B, FAM184A, FAM78A, FAR2P4, FBXL18, FBXO42, FDXR, FGD5-AS1,
FGF13, FOXJ3, FRMD8, FTX, FUBP1, GABRA3, GABRE, GAK, GALNS, GDI2, GFOD3P, GIPR, GLUL, GNAI3, GNAS-AS1, GRPEL1, GSE1, GTF2I, GUK1, H2AX, H2BC11, HAUS4, HECTD1, HMGN2, HNRNPA1,
HNRNPA2B1, HNRNPF, HNRNPH1, HNRNPK, HOXB3, HOXB4, HOXB7, HOXC4, HOXC5, HSPA9, HUWE1, IER2, IGF2R, IKBKB, IMMP2L, IMPDH1, IRGQ, IST1, ITPK1, JAG2, JAK1, JMJD1C, KCNJ6, KIAA0930, KISS1R,
KMT5A, KRCC1, LARP1, LASP1, LEMD1, LINC-PINT, LINC03009, LMNB2, LRCH1, MACF1, MACROH2A1, MAD1L1, MAN2A1, MAP2K4, MAT2A, MCM7, MEF2C, MEG8, MEGF6, MEIOB, MICAL3, MICALL2, MIDN, MIR101-1, MIR101-2,
MIR103A1, MIR103A2, MIR106AHG, MIR106B, MIR107, MIR10A, MIR1180, MIR1249, MIR125A, MIR126, MIR1273C, MIR1273H, MIR1277, MIR128-1, MIR1296, MIR1306, MIR1307, MIR130B, MIR135B, MIR136, MIR140, MIR142, MIR142HG, MIR144, MIR145,
MIR146B, MIR148A, MIR148B, MIR151A, MIR15A, MIR15B, MIR16-1, MIR16-2, MIR17, MIR17HG, MIR182, MIR185, MIR186, MIR18A, MIR1908, MIR191, MIR1914, MIR1915, MIR1915HG, MIR192, MIR193B, MIR193BHG, MIR194-2, MIR194-2HG, MIR196A1,
MIR197, MIR19A, MIR19B1, MIR202, MIR202HG, MIR20A, MIR21, MIR210, MIR210HG, MIR2110, MIR218-1, MIR219A1, MIR22, MIR221, MIR222, MIR222HG, MIR223, MIR223HG, MIR224, MIR22HG, MIR23A, MIR23AHG, MIR23B, MIR24-1, MIR24-2,
MIR25, MIR26A1, MIR26A2, MIR26B, MIR27A, MIR27B, MIR296, MIR29A, MIR29B1, MIR29B2, MIR29B2CHG, MIR29C, MIR301A, MIR301B, MIR30B, MIR30C1, MIR30D, MIR30E, MIR3157, MIR3187, MIR3194, MIR32, MIR3200, MIR324, MIR326,
MIR328, MIR330, MIR331, MIR337, MIR339, MIR33A, MIR33B, MIR340, MIR342, MIR361, MIR3613, MIR3618, MIR365A, MIR3667, MIR3667HG, MIR3677HG, MIR370, MIR374A, MIR378A, MIR421, MIR423, MIR425, MIR451A, MIR452, MIR454,
MIR4660, MIR4687, MIR4691, MIR4707, MIR4761, MIR486-1, MIR493HG, MIR500A, MIR501, MIR502, MIR503, MIR503HG, MIR504, MIR505, MIR5189, MIR532, MIR545, MIR548B, MIR550A2, MIR551A, MIR570, MIR574, MIR589, MIR590, MIR615,
MIR628, MIR629, MIR641, MIR642A, MIR652, MIR660, MIR671, MIR6840, MIR7-1, MIR744, MIR766, MIR767, MIR769, MIR9-1, MIR9-1HG, MIR92A1, MIR92A2, MIR92B, MIR93, MIR940, MIR96, MIR98, MIR99B, MIRLET7A1, MIRLET7A1HG,
MIRLET7A3, MIRLET7B, MIRLET7BHG, MIRLET7D, MIRLET7E, MIRLET7F1, MIRLET7F2, MIRLET7G, MIRLET7I, MIRLET7IHG, MLLT10, MOB2, MRPS30, MTA1, MTG1, MUC20-OT1, MZF1, MZT2A, NAA15, NACC2, NCOR2, NDUFA10, NDUFS8, NEMP1, NFATC2,
NFYC, NHLRC4, NME3, NOL9, NORAD, NSRP1, NUCB1, NUP107, NUP153, NUP42, OAZ1, OSBP2, OTUD5, P2RY1, PANK1, PANK2, PANK3, PARP16, PAXIP1, PCGF3-AS1, PFKL, PGGHG, PHF10, PIEZO1, PIGQ,
PILRB, PISD, PITX1, PKD1, PKD1P6, PKD1P6-NPIPP1, PLEKHB2, PLXNA3, POLA1, POLR2B, POU2F1, PPA1, PPARGC1B, PPIL2, PPM1F, PPP2R5C, PRKCB, PRMT7, PROSER2-AS1, PRRC2B, PSMD11, PSMD4, PSME4, PTK2, PTP4A3,
PTPA, PTPN1, R3HDM1, RANBP1, RBM14, RBM14-RBM4, RBM33, RBM39, RBSN, RCL1, RER1, RHAG, RIPK1, RN7SKP173, RN7SKP189, RN7SKP290, RN7SKP71, RN7SKP9, RNF130, RNF182, RPTOR, RUNX1, SACK1H, SACM1L, SAMM50,
SAMSN1, SEC16A, SEC23IP, SEMA4C, SEPTIN6, SETD5, SH2B1, SHROOM1, SIPA1L3, SIRAL2, SKA2, SLC12A7, SLC25A16, SLC25A21, SLC26A6, SLC31A1, SLC6A8, SLC7A5P1, SLIT2, SMC4, SMC6, SMYD3, SND1, SNHG1, SNHG10,
SPACA6, SREBF1, SREBF2, SRPK2, SSBP1, ST7, ST7-OT4, STAG3L5P-PVRIG2P-PILRB, STEAP1B, STIM1, STMN1, STXBP5, SUGP1, SUN1, SYNCRIP, TANGO2, TAOK1, TBC1D23, TET3, TEX22, THBS3-AS1, TIAM2, TLE3, TMC6, TMEM164,
TMEM245, TMEM50B, TOMM20, TOP2A, TOP2B, TPST2, TPTE2P2, TRAPPC12, TRIM58, TRPC4AP, TSPOAP1, UBAC2, UBAP2, UBR5, UCKL1, UNKL, USP36, VCL, VEGFA, VMP1, VTRNA1-1, VTRNA1-3, WDR44, WDR6, WDR82,
WWP2, XPO1, YDJC, ZBTB4, ZBTB42, ZCCHC7, ZFPM1, ZFPM2, ZNF175, ZNF195, ZNF276, ZNF562, ZNF598, ZNF706, ZNF800, ZNRF2P1, ZRANB2

RNA-binding protein and cell line: DGCR8 K562
